Organism: Homo sapiens
Source: DisGeNET, all sources
Class: Disease or Syndrome

Score 0.3 or more (14):
TRAF3IP2, HLA-C, IL12B, TNF, NOD2, NOS2, NR4A2, RUNX2, CXCL8, LTA, MEFV, FBXL19, BMP4, CD68

Score 0.1 to 0.3 (38):
- HLA-B (major histocompatibility complex, class I, B)
- IL23R (interleukin 23 receptor)
- MICA (MHC class I polypeptide-related sequence A)
- HLA-A (major histocompatibility complex, class I, A)
- TNIP1 (TNFAIP3 interacting protein 1)
- DDR1 (discoidin domain receptor tyrosine kinase 1)
- CRP (C-reactive protein)
- CYP21A2 (cytochrome P450 family 21 subfamily A member 2)
- GABBR1 (gamma-aminobutyric acid type B receptor subunit 1)
- HLA-DMA (major histocompatibility complex, class II, DM alpha)
- HLA-F (major histocompatibility complex, class I, F)
- IL17A (interleukin 17A)
- MICD (MHC class I polypeptide-related sequence D (pseudogene))
- POU5F1 (POU class 5 homeobox 1)
- PPP1R10 (protein phosphatase 1 regulatory subunit 10)
- REV3L (REV3 like, DNA directed polymerase zeta catalytic subunit)
- SKIC2 (SKI2 subunit of superkiller complex)
- TNXB (tenascin XB)
- BAG6 (BAG cochaperone 6)
- INSL6 (insulin like 6)
- MRPS18B (mitochondrial ribosomal protein S18B)
- CTNNA3 (catenin alpha 3)
- IL23A (interleukin 23 subunit alpha)
- SLC60A2 (solute carrier family 60 member 2)
- SLC16A10 (solute carrier family 16 member 10)
- HLA-F-AS1 (HLA-F antisense RNA 1)
- C1orf141 (chromosome 1 open reading frame 141)
- REL-DT (REL divergent transcript)
- HCG18 (HLA complex group 18)
- HCG17 (HLA complex group 17)
- TRAF3IP2-AS1 (TRAF3IP2 antisense RNA 1)
- MICC (MHC class I polypeptide-related sequence C (pseudogene))
- RPL15P4 (ribosomal protein L15 pseudogene 4)
- PSORS1C3 (psoriasis susceptibility 1 candidate 3)
- NONOP2 (non-POU domain containing, octamer-binding pseudogene 2)
- MUC22 (mucin 22)
- TSBP1-AS1 (TSBP1 and BTNL2 antisense RNA 1)
- LINC02571 (long independently transcribed non-coding RNA 2571)

Score below 0.1, mostly text-mined (398):
HLA-DRB1, IL1B, IL6, PDE4A, IL1A, IL10, IL13, PTPN22, IL22, IL17F, TP53, LCE3B, LCE3C, IFNG, KIR2DS1, TLR4, FOXP3, MIR146A, ACR, APRT, CRYGD, ACE, ESR1, IL2RA, IL9,
ISG20, MFAP1, MMP3, NFE2L2, NFKBIA, PRL, REL, TNFAIP3, VEGFA, SIRT1, IL17RA, ACAD8, IL37, ERAP1, CARD14, RBM45, CAMP, CD14, CD19, CFL1, CPT1A, CPT2, CRH, CSF2, CTLA4,
DPP4, EDN1, GABPA, HSPA4, HSPD1, IL2, JAK1, KIR3DL1, KIR3DL2, KLRB1, AFF3, MCAM, MIF, MMP2, MT-CO2, MTX1, NGF, NOS3, TNFRSF11B, PCCA, PCCB, PDCD1, PPARA, PPARG, PRKAA2,
PTH, PTGS2, PTX3, S100A8, STAT3, STAT4, TEK, TIMP1, TNFRSF1A, TRAF6, UCP2, DKK1, SIRT6, CHPT1, IL25, ELOVL6, IL38, MIR21, MTCO2P12, ACACA, ACADM, ACTB, JAG1, AKT1, ALB,
ANGPT2, APOA1, APOB, KLK3, AREG, RHOA, ASIP, ASPA, CCND1, BRAF, BTF3P11, C3, C5AR1, VPS51, CAMK4, CASP1, RUNX3, CD27, CD28, CD80, CD86, CD36, CD38, CD69, CDKN2C,
CFTR, CHI3L1, CCR5, CNR1, COL1A1, COMP, CPB2, CYP1A1, CYP2B6, CYP2C19, CYP11B2, CYP24A1, CYP27A1, CYP27B1, DHFR, DLAT, ATN1, EGF, EGR1, ENPEP, ETFA, FCGR2A, FCGR3A, FCGR3B, FGA,
FGG, FOXM1, FLG, FLNB, FOS, FUT1, GCG, GEM, GJB2, GCLC, GLP1R, GLS, GPT, CXCL1, GZMA, HLA-DMB, HLA-E, HMGN2, HOXD13, DNAJB1, IFI16, IFI27, IL4R, IL6R, IL6ST,
IL7R, IL9R, IL12A, IL12RB1, IL15, TNFRSF9, CXCL10, IRAK1, ITGA1, KIF5A, KRT7, LCN2, LEP, LGALS3BP, LIMK1, LRP6, MBL2, ADAM11, MICB, MKI67, MMP1, MMP14, MMP15, MOS, MPL,
MT-CO1, MTHFR, MUC1, NEDD9, NFKB1, GNE, NOS1, NTSR1, PAEP, PRDX1, SERPINE1, PAX2, PDE4B, PECAM1, PF4, PFKFB3, PGM1, ABCB1, PHEX, SERPINA1, PIK3CA, PIK3CB, PIK3CD, PIK3CG, PKM,
PLA2G4A, PLAG1, PLAT, PLG, POLH, PON1, PRKAA1, PRKAB1, PRLR, PROS1, PSMB8, PSMB9, PSMD9, PTGS1, RFC2, RHCE, ROCK1, RORC, ROS1, RPS2, RPS4X, S100A9, S100A12, CCL2, CCL5,
CCL21, CCL22, CX3CL1, CXCL12, SELL, SKP2, SLC2A1, SLC2A4, SLC22A5, SOD2, ABCC8, ADAM17, MAP3K7, TAL1, TGFB1, THBS1, TIMP2, TNFRSF1B, CRISP2, TRAF2, TRAF5, TYK2, TYMS, UBE2I, UCP3,
UGCG, VDR, VIM, WNT5A, MAFK, USO1, SOCS1, BECN1, TNFRSF10A, NRP1, SOCS3, CCRL2, MYOM2, MAGI1, PTTG1, GPR55, CD83, ADIPOQ, FADS2, ATG5, NPEPPS, EEF1E1, PITPNM1, PIEZO1, BMS1,
TNFSF15, LRPPRC, EBI3, ZNF197, PRMT3, LILRB2, NXF1, KAT5, ZNRD2, PSORS4, AGR2, PDLIM5, CXCR6, CD226, DCTN6, HCP5, IL24, KIF3A, WDHD1, MAP4K1, ANKRD6, KLRK1, PLCL2, SEC14L2, EID1,
PART1, NOC2L, ERAL1, NOX1, EIF2AK1, IL17B, PSAT1, A1CF, RHOD, NOX3, IL20, MBL3P, TMED7, DCTN4, HSPA14, ATRAID, HEMK1, SCLY, SMOX, CCHCR1, LAMTOR1, IMPACT, RETN, ADAMTS9, CD248,
MIB1, CXCL16, JAM2, GAS5, XYLT2, IFIH1, ERAP2, TIPE2, EHMT1, TRIM8, FIP1L1, ROPN1L, DCTN5, SPZ1, ABCC11, IL33, NLRP3, TPPP2, ZNF816, PPARGC1B, CDAN1, IL34, IFNLR1, PSORS1C1, DNAJB1P1,
NLRC3, PRSS55, TAB3, ASPM, COPD, LCE3A, TICAM2, MIR125A, MIR126, MIR183, MIR23A, MIR29A, CCR2, SFTPA2, MIR769, ZGLP1, KIR2DS2, CD24, DIP, TMED7-TICAM2, KLRC4-KLRK1, H3P12, H3P23

Disease: Arthritis, Psoriatic
UMLS: C0003872
